meta genes for JIA
Homo sapiens, Enrichr library Enrichr Users Contributed Lists 2020

Set type: gene lists contributed by users
Resource: https://maayanlab.cloud/Enrichr

Genes (32):
- CMIP (c-Maf inducing protein)
- FAXDC2 (fatty acid hydroxylase domain containing 2)
- PTGS1 (prostaglandin-endoperoxide synthase 1)
- PLOD2 (procollagen-lysine,2-oxoglutarate 5-dioxygenase 2)
- CR1L (complement C3b/C4b receptor 1 like)
- CALD1 (caldesmon 1)
- EGF (epidermal growth factor)
- TMEM158 (transmembrane protein 158)
- LSM8 (LSM8 homolog, U6 small nuclear RNA associated)
- CR1 (complement C3b/C4b receptor 1 (Knops blood group))
- DTYMK (deoxythymidylate kinase)
- CLU (clusterin)
- SLC6A6 (solute carrier family 6 member 6)
- PCYT1B (phosphate cytidylyltransferase 1B, choline)
- IGF2BP3 (insulin like growth factor 2 mRNA binding protein 3)
- OSBP2 (oxysterol binding protein 2)
- GP1BA (glycoprotein Ib platelet subunit alpha)
- TTC7B (tetratricopeptide repeat domain 7B)
- VTI1A (vesicle transport through interaction with t-SNAREs 1A)
- FAM43A (family with sequence similarity 43 member A)
- XK (X-linked Kx blood group antigen, Kell and VPS13A binding protein)
- THBS1 (thrombospondin 1)
- SIRAL1 (SIR2 antiphage like 1)
- ATXN1 (ataxin 1)
- TFPI (tissue factor pathway inhibitor)
- ITGB3 (integrin subunit beta 3)
- CTTN (cortactin)
- PDE5A (phosphodiesterase 5A)
- YME1L1 (YME1 like 1 ATPase)
- GGPS1 (geranylgeranyl diphosphate synthase 1)
- ITGB5 (integrin subunit beta 5)
- TRIM58 (tripartite motif containing 58)
